positive regulation of interleukin-8 production
Gallus gallus, Gene Ontology annotations

Any process that activates or increases the frequency, rate, or extent of interleukin-8 production.

Identifier: GO:0032757
Synonyms: positive regulation of IL-8 production; up regulation of interleukin-8 production; up-regulation of interleukin-8 production; upregulation of interleukin-8 production
Parent terms: is a positive regulation of cytokine production; is a regulation of interleukin-8 production
Regulates: positively regulates interleukin-8 production
Aspect: biological process
Evidence codes: IEA electronic annotation; ISS sequence or structural similarity

Genes annotated directly (1):
- NOS2 (nitric oxide synthase 2): involved in, IEA; ISS

Genes annotated directly: involved in, IEA (11):
- ADIPOQ (adiponectin, C1Q and collagen domain containing)
- CD74 (CD74 molecule)
- HYAL2 (hyaluronidase 2)
- STAT3 (signal transducer and activator of transcription 3)
- TLR4 (toll like receptor 4)
- FADD (Fas associated via death domain)
- A0A8V0XI19
- NOD1 (nucleotide binding oligomerization domain containing 1)
- MYD88 (MYD88 innate immune signal transduction adaptor)
- TIRAP (TIR domain containing adaptor protein)
- AFAP1L2 (actin filament associated protein 1 like 2)
